Organism: Saccharomyces cerevisiae S288C
Source: Gene Ontology annotations
Aspect: molecular function
Evidence codes: IBA biological aspect of ancestor; IDA direct assay

Genes annotated directly (2):
- SMB1 (mRNA splicing protein SMB1): enables, IBA
- SPT5 (transcription elongation factor SPT5): enables, IDA PMID:31289129

Further genes annotated to more specific terms (1):
MER1

GO term: snRNP binding
Binding to a small nuclear ribonucleoprotein particle.
Identifier: GO:0070990
Parent terms: is a ribonucleoprotein complex binding
Child terms with annotated genes: U1 snRNP binding (1)
